GO term: mRNA splice site recognition
Species: Saccharomyces cerevisiae S288C
Database: Gene Ontology annotations
Description: Selection of a splice site by components of the assembling spliceosome.
Identifier: GO:0006376
Parent terms: is a protein-RNA complex assembly; part of spliceosomal complex assembly
Child terms with annotated genes: mRNA 3'-splice site recognition (5); mRNA 5'-splice site recognition (24)
Aspect: biological process
Evidence codes: IBA biological aspect of ancestor; IEA electronic annotation; IGI genetic interaction; IMP mutant phenotype

Genes annotated directly (3):
- LUC7 (Luc7p): involved in, IMP PMID:10500099; IEA; IBA
- NAM8 (Nam8p): involved in, IMP PMID:10072385; IBA
- SKY1 (serine/threonine protein kinase SKY1): involved in, IGI with PRP8 PMID:11565750; IGI with CDC40 PMID:11565750

Further genes annotated to more specific terms (24):
SNP1, SNR7-S, SNU56, YHC1, PRP8, PRP42, SNU71, SMB1, MUD1, LSR1, PRP40, SMD3, CDC40, SMD1, SMX2, SNR7-L, SMD2, PRP28, SNR19, PRP9, PRP39, SMX3, ISY1, SME1
